# PMC6187079 F1

Organism: Homo sapiens
Source: Enrichr library PFOCR Pathways 2023
Set type: genes read from a pathway figure of a published paper
Resource: https://pfocr.wikipathways.org/

Genes (16):
AMBRA1 ATG10 ATG101 ATG12 ATG13 ATG14 ATG16L1 ATG3 ATG7 HDAC6 MTOR NBR1 NOTCH1 SQSTM1 TFEB ULK1

Study: PMC6187079
